# mc3

Organism: Caenorhabditis elegans
Source: Alliance of Genome Resources curated wild-type expression

marginal cell, type 3.

Genes expressed here (8):
- cyp-33E2 (CYtochrome P450 family): (Nematoda Life Stage, in situ reporter) PMID:21309752
- smf-2 (NRAMP-like transporter smf-2): (Nematoda Life Stage, in situ reporter) PMID:19924247
- ooc-5 (Torsin-like protein): (Nematoda Life Stage, in situ reporter) PMID:24098140
- lam-3 (Laminin subunit alpha lam-3): (Nematoda Life Stage, in situ reporter) PMID:12783803
- gly-11 (Putative polypeptide N-acetylgalactosaminyltransferase 11): (Nematoda Life Stage, in situ reporter) PMID:24098140
- ten-1 (EGF-like domain-containing protein;Teneurin-1;Tox-GHH domain-containing protein): (Nematoda Life Stage, in situ reporter) PMID:20497576
- pax-1 (Paired box protein 1 homolog): (Nematoda Life Stage, in situ reporter) PMID:24039608
- inx-10 (Innexin;Innexin-10): (Nematoda Life Stage, in situ reporter) PMID:19621339

Identifier: WBbt:0003707
Parent terms: is a marginal cell; is a syncytium; part of terminal bulb
